luteolysis up over regression
Homo sapiens, Enrichr library Enrichr Users Contributed Lists 2020

Set type: gene lists contributed by users
Resource: https://maayanlab.cloud/Enrichr

Genes (881):
SLC25A43, RAP1BL, PNP, YPEL5, NUP210, REM2, RAPGEF4, COX18, CA12, CDC42SE1, SYT16, ATOX1, TMEM150B, FAP, ASNSD1, LMO2, TMEM26, SEC11C, SEC61B, SLAMF9, MCEMP1, CIDEC, ARPC2, IL19, TMBIM1,
ADCY4, CLIC1, IL33R, SPI1, PKP2, PLA2G7, LCLAT1, KCTD10, SYT7, ACER2, ST6GALNAC4, CDH20, DAW1, SARNP, NAPG, SLC4A10, LYPLA1, GHITM, CAPZA2, ANKRD66, CCL3L1, TMEM106C, SRP54, NDRG1, HHEX,
HAO1, CIB4, BDKRB2, ENOPH1, ITGAE, CSF1, GLUL, CXCL10, EREG, MYO1E, MAP1B, FOSL1, CA2, PPA1, DNAJC15, DNASE1L3, SNX25, P2RY13, CD300LB, AFP, COLEC10, SPTSSA, AHR, PMPCA, DLL4,
TRIB3, FZD6, SPRY1, ATP6V0B, FAR2, MSN, METTL1, SEC24D, CCL3, BAK1, TNFSF9, LAMC2, GBP5, MKLN1, GPR3, SOD2, TRIM72, MRPS6, CD63, RAP2A, HDGF, RYR1, YWHAE, GRIN2C, TEK,
SELL, EXOC3L1, ADAM8, SHANK1, ARPC5L, AGFG1, GINM1, ASB9, ACKR2, DDX39A, TMEM63B, CDKN1A, MMRN2, TMEM156, HCLS1, ENSA, CCL20, C5AR1, CD82, TNC, SMAD7, CCL4, COPS7A, EIF4E, MAPRE1,
HNRNPH2, TMEM165, EIF4G2, TYROBP, PSMD6, CAPN2, TNIP3, IL10RA, EIF4EBP1, MAP2K3, BTG3, ABHD8, LTB4R, UAP1, TPM1, PPP1R1A, LYZ, SYT12, DNAH17, SEC61G, SAMSN1, MCL1, C5AR2, COX7A2, TCIRG1,
CASP4, PSMD2, ACER3, S100A9, MTHFD1L, CD93, SH2D5, IDH2, STAMBP, CYSTM1, GALNT3, SDF2L1, PITRM1, DGKG, SLA, RHBDL3, PLAC1, CRELD2, HSD17B12, PARVG, RGL2, HDAC3, MRAS, LST1, MICAL2,
RASL10B, PRSS57, RRAS2, NRIP3, ETHE1, ACTR1A, SMTN, CCKBR, CCRL2, CCNYL1, TNIK, RRM2, CCT2, OSMR, SPRYD3, CAPG, SLC41A2, POU2F2, ACSL4, GRAMD1A, TMEM178A, CSF2RA, SLC8A3, ABRACL, DNAJC25-GNG10,
SGMS1, ARPC5, TMEM86A, CCND3, TUBB6, ARMCX5, ABHD2, COQ7, MRPS31, UBE2A, GALNT18, FHOD3, MAPRE3, PLAU, WNT7A, CD80, PCDH17, CD70, IARS2, CKAP2L, SLC1A1, NT5DC1, TRAPPC2, ATP6V0C, FAM167B,
GPR55, PDE4B, VASP, NABP1, POLR3D, SLAMF6, GPR34, MAGEB18, SYT6, CA4, RIPK2, SEMA7A, NDUFB6, TIGIT, ITGB1, ADRM1, HAO2, APLP1, GMFG, EIF4A1, SPCS3, OSTF1, SLC1A4, SYVN1, F2R,
VDR, SLC25A46, TPM4, SERINC3, ARMC6, DRAM1, DERL1, WDR1, ITGA2, ITPA, IER3, QSOX1, SLC20A1, NXN, BLOC1S6, TXNRD1, SLC31A1, ABI3, CERS2, CD48, CSNK1A1, TWF1, CHMP4BP1, ATP6V1C1, ILK,
CCL3L3, NIPAL4, IL1RN, LY6E, PRELID1, NEK6, MRPL47, BAZ1A, NDFIP2, SPRYD7, MED10, EIF5B, DOCK4, SMPDL3A, EXOSC4, TGM3, PFKP, ATP8B1, LIMS1, ANXA2, S100A11, CARD10, CHMP4B, SLC35F2, RAB20,
PHLDA1, HR, TVP23B, TSPAN13, ICAM5, DUSP18, HAPLN3, SLCO2A1, VPS45, DUSP6, PDLIM4, GFOD2, MCFD2, EIF3J, OSM, NHP2, PDE6H, ELK3, RHOC, CSF3R, WDR46, PRSS23, PDE4D, CH25H, SIGIRR,
ASPHD1, CD55, ARHGDIB, LETM1, KLK1, LIMS2, ATP6V1B2, SIN3B, EVA1A, ROMO1, RNF121, RELB, SMIM3, NDUFAF2, RASGEF1A, TEX264, AQP6, BZW1, IKBIP, YOD1, PTP4A1, PRDX6, CDO1, PRRC1, CRLF3,
FXYD5, TDRD6, CHMP5, LCP2, TSPAN6, GPRC5A, USP14, KRT17, TAX1BP3, HBEGF, RAB13, SH3BP2, PLAUR, CYP51A1, AREG, NCF2, SLC35G2, GNGT2, HRH2, GRPEL1, FAM177A1, CCR7, ADAMTS9, FAM110A, CLEC5A,
FSTL3, ABHD1, MGAT2, IL1R2, RBM18, PKIB, DOC2B, TOR3A, TRNAU1AP, ADA, TAGLN, MYO1C, TVP23C, CKB, SPTLC2, AHI1, MYO3A, NIP7, SLC9A6, NOS3, BACH1, NXPH3, SLC35B1, TXNDC9, NPAS4,
SYAP1, ACTG1, FITM2, TCF23, RELT, S1PR1, ARHGEF3, TIMP1, SDC4, ACTA1, CADM3, CLDN4, MAMLD1, PEA15, PPID, PMEPA1, ATP1A1, RALB, PGPEP1, SLC25A37, MS4A7, ITPKC, BAG1, PLEK, ADAMTS5,
LCP1, CFP, PKIG, TAPT1, PPP1R8, GPR65, VMP1, MYLK, CD74, CD86, TPI1, IL18R1, MANBAL, SNAP25, SLC25A16, FKBP11, ATP1B3, CCDC80, SRPK3, VPS37A, HK2, APOLD1, RHEB, DAPK3, GHR,
ATP13A4, CYP27B1, KCNJ2, EIF2B1, KITLG, TIMM17A, ITPR3, ESRRA, TMED5, LMCD1, TNFRSF1A, MYCT1, VEGFC, DAD1, EVA1C, PROCR, NIPA2, SERPINA1, LIF, TAGLN2, CAPZA1, PFKFB2, TMEM230, ARHGDIA, CYCS,
LSM6, CTNNAL1, INSIG1, PSMD14, MAN1A1, GNAI3, MVD, MALL, ARPC3, ERP27, CCNC, QRFP, LPAR6, SLC2A1, HSPA5, CCL4L1, FOXF1, SLC16A6, E2F3, CSF2RB, CLIP4, SHMT2, TLR4, SLC46A3, UPK1B,
STX11, PNPLA2, TMOD1, DUSP11, NANS, PDRG1, SELP, MYOF, YWHAB, RHOD, PLOD3, P2RY12, PRSS56, FEZF2, MCAM, ERG, PPIF, MYL12B, A4GALT, EIF2S2, SLC7A1, CCL21, SORBS3, CNIH1, LYN,
ADORA3, ANXA2P2, PTGES, UNC45B, MRPL42, PIP, CTSB, CLDND1, DNAJB9, DGKD, INSIG2, SEC23B, NMI, KCNK3, TLL1, ZPR1, DPP3, RGS18, P4HA3, TRAPPC4, ERC2, TTLL7, HMGA1, IFRD1, BAIAP2L1,
TMEM208, G3BP1, RAP1B, COPZ1, NLRP1, NAA10, PIP5K1B, SLC30A1, ZNF593, SLC17A9, IL1B, RNF144B, PTPN12, FBP1, ITIH4, NDUFA2, LYVE1, NUDT9, ADIPOR1, EXOC6, CDA, PIK3CB, CSTB, ICAM1, TVP23C-CDRT4,
HAVCR1, PDGFA, GSPT1, GDAP1L1, SLC5A6, PCSK7, SNRPA1, ITGA5, ELOVL7, PHC2, WNT1, SERPINB2, MZT1, CHRNA6, CRYL1, PSMC4, CPOX, ANKRD1, SLC25A13, CP, CFL1, DCLK1, TGFBR2, VASH1, PTPN22,
FGL1, CORO1A, CCNYL2, SASH3, PDLIM5, PSMA5, ACSL3, MRAP, KCNE3, PFN1, CD47, ANKRD22, TMEM214, ERGIC1, JAM2, TFAP2C, GALNT1, TOMM40, GNG11, NFKBIB, CCL4L2, CHP1, TUBB, FAM20B, ALOX5AP,
SNRPF, ECSCR, VRK2, CORO1B, FANK1, EML6, DNAJC3, IL36G, ANXA5, UBE2D3, DAPP1, ITGAM, BCL2A1, EXT1, CALM2, USP12, NCF4, SLC25A14, COL13A1, VAMP7, SRGN, ANKRD46, FAM110D, SLC11A1, SLC35E4,
BATF3, CCL5, GCH1, UBE2G1, CCL2, DMP1, IL23A, NIPAL2, ANO2, STAC2, ADAMTS1, VASH2, SLC39A14, PECAM1, NIFK, LRRC59, SACS, SLC25A5, ZFYVE27, PSMD12, CLCF1, FFAR2, PALMD, LIMA1, PPM1H,
TAP1, RND1, SPINK5, SAR1B, SEMA3F, DIMT1, TMEM150C, ASCC2, ZMPSTE24, SERINC2, CYYR1, FAM174A, C8G, IL3RA, SPOP, KIFC3, BTK, CLEC7A, HYAL2, JPH1, LRRC8C, MEMO1, SDC1, REEP1, PRMT1,
GPN3, TEAD4, TIAM2, ST6GALNAC5, VCL, CASP5, SEC13, B3GNT2, CFL2, AGR2, GZMB, LMBRD1, CXCL14, SLC16A12, ME2, STK38L, IL2RG, MT-ND2, TESPA1, APOOL, SPINT1, SLC39A12, LAP3, SLC7A5, RAD1,
UBE2N, TKT, MMP1, STX4, ARHGAP1, TPM2, ADGRL4, OLR1, MRPL17, TMCO1, EPHA2, MEFV, CLIC4, CDS2, SMOX, GPR137B, TET3, ACSL5, INPP5D, MECOM, PTPRN, ALYREF, YRDC, CCL18, TUBB3,
ADAM15, COX7A2P2, GZMH, BIK, PLA2G4E, NDUFB5, MLLT11, STIM1, CTNNB1, SERINC1, PFKFB3, ARPC1B, TNFAIP3, PLK3, IGSF6, ADRA2A, PAQR5, APBB1IP, RPL22L1, AQP9, GFI1, TPST1, BZW2, PVR, CYLD,
RAB1A, MANF, SERPINB10, RARRES2, MAPKAPK3, ACOT12, PDCD10, USO1, PSMB3, RAC2, GPSM2, LIMK1, GFRA1, SWAP70, IL33, SLC7A7, VWF, SNX10, SRC, MYL12A, UBE2NL, AIF1, TUBA1C, CHCHD1, GMPPB,
ITPRIPL1, FGL2, NPL, CLN5, THRB, DCTN6, CCL7, RELA, LRRC25, TNFAIP6, TXN, ANKRD34A, ZSWIM4, MSTO1, SLC46A2, DPYS, LBH, RASGRP3, MRC1, REEP3, SYTL2, GALNT5, BCL11A, ABT1, AGPAT5,
CD59, CAMK2D, SFXN3, CRIP2, ATP6V0D2, SLIRP, PDCL3, CCNYL3, TNFRSF12A, CDCP1, HPCAL4, AP1B1, DNAJC25, TM4SF1, KCNC4, RAMP3, ATG4D, ODC1, TJP2, TTC9, TREM1, RGCC, LAMTOR3, HSD3B7, UBE2V2,
CYSLTR2, FLT1, TF, MAL2, LRG1, LUZP2, CFAP263, RANBP1, FGF18, PSMB6, UGGT2, YWHAH, RCAN1, CLEC14A, TAF9, ELOVL1, PTGER2, ADGRE1, TRAPPC6B, ARL15, DNAAF2, EFHD2, ADORA2A, HPCAL1, RAB7B,
S100A2, SLC6A12, ENY2, SLC30A7, TGM2, FLVCR2
